Organism: Homo sapiens
Source: miEAA, miRPathDB KEGG mature

microRNAs (17):
hsa-let-7c-5p, hsa-miR-1-3p, hsa-miR-1226-3p, hsa-miR-1298-5p, hsa-miR-155-5p, hsa-miR-208b-3p, hsa-miR-29a-3p, hsa-miR-29b-3p, hsa-miR-30a-5p, hsa-miR-34a-5p, hsa-miR-3682-3p, hsa-miR-3938, hsa-miR-450a-2-3p, hsa-miR-4720-5p, hsa-miR-4799-3p, hsa-miR-5588-5p, hsa-miR-891b

microRNA set: Arrhythmogenic right ventricular cardiomyopathy (ARVC)
